Disorder of pregnancy
Homo sapiens, DisGeNET, all sources

UMLS: C0151864
Class: Disease or Syndrome

Score below 0.1, mostly text-mined (12):
AGT ENG HGF HLA-E IL1B LEP PGF VHL NCR2 PAPPA2 NCR3 MIR210
